Set: Endothelial Progenitor cell:Bone Marrow
Species: Homo sapiens
Database: Enrichr library CellMarker Augmented 2021
Set type: marker genes of a cell type
Resource: http://biocc.hrbmu.edu.cn/CellMarker/

Genes (9):
- PROM1 (prominin 1)
- KDR (kinase insert domain receptor)
- THY1 (Thy-1 cell surface antigen)
- FLT3 (fms related receptor tyrosine kinase 3)
- NANOG (Nanog homeobox)
- CD34 (CD34 molecule)
- CDH5 (cadherin 5)
- KIT (KIT proto-oncogene, receptor tyrosine kinase)
- PECAM1 (platelet and endothelial cell adhesion molecule 1)
